Organism: Drosophila melanogaster
Source: FlyEnrichr library GO Biological Process GeneRIF Predicted zscore
Set type: genes predicted for the term from their co-expression with genes already linked to it

Genes (130):
- 18w (18 wheeler)
- ab (abrupt)
- Act5C (Actin 5C)
- AGO1 (Argonaute-1)
- Antp (Antennapedia)
- ara (araucan)
- B-H1 (BarH1)
- B-H2 (BarH2)
- bou (boudin)
- bowl (brother of odd with entrails limited)
- br (broad)
- brk (brinker)
- Cad96Ca (Cadherin 96Ca)
- Cad99C (Cadherin 99C)
- CBP (sarcoplasmic calcium-binding protein)
- ci (cubitus interruptus)
- Cip4 (Cdc42-interacting protein 4)
- Cirl (Calcium-independent receptor for alpha-latrotoxin)
- crb (crumbs)
- CtBP (C-terminal Binding Protein)
- dac (dachshund)
- Dad (Daughters against dpp)
- dally (division abnormally delayed)
- Delta (delta)
- Dlish (Dachs ligand with SH3s)
- Dll (Distal-less)
- dlp (dally-like)
- Doc2 (Dorsocross2)
- dpp (decapentaplegic)
- drl (derailed)
- drm (drumstick)
- ds (dachsous)
- E(spl)m7-HLH (Enhancer of split m7, helix-loop-helix)
- E(spl)m8-HLH (Enhancer of split m8, helix-loop-helix)
- E(spl)mgamma-HLH (Enhancer of split mgamma, helix-loop-helix)
- ec (echinus)
- EcR (Ecdysone receptor)
- ed (echinoid)
- Egfr (Epidermal growth factor receptor)
- elB (elbow B)
- emc (extra macrochaetae)
- en (engrailed)
- esn (espinas)
- eyg (eyegone)
- Fas3 (Fasciclin 3)
- fj (four-jointed)
- fng (fringe)
- fra (frazzled)
- ft (fat)
- fw (furrowed)
- fz (frizzled)
- fz2 (frizzled 2)
- gbb (glass bottom boat)
- Gfat1 (Glutamine:fructose-6-phosphate aminotransferase 1)
- Gli (Gliotactin)
- grh (grainy head)
- grn (grain)
- gukh (GUK-holder)
- H15 (H15)
- hbs (hibris)
- heph (hephaestus)
- hh (hedgehog)
- hid (head involution defective)
- Hsp27 (Heat shock protein 27)
- hth (homothorax)
- ihog (interference hedgehog)
- Inx2 (Innexin 2)
- Inx3 (Innexin 3)
- jing (jing)
- kkv (krotzkopf verkehrt)
- knk (knickkopf)
- Lac (Lachesin)
- lbl (ladybird late)
- Lrt (Leucine-rich tendon-specific protein)
- mav (maverick)
- mew (multiple edematous wings)
- mid (midline)
- mirr (mirror)
- mth (methuselah)
- mthl5 (methuselah-like 5)
- N (Notch)
- Nep2 (Neprilysin 2)
- nkd (naked cuticle)
- noc (no ocelli)
- Nrg (Neuroglian)
- Nrx-IV (Neurexin IV)
- ogre (optic ganglion reduced)
- pk (prickle)
- PlexB (Plexin B)
- pon (partner of numb)
- Psi (P-element somatic inhibitor)
- ptc (patched)
- Ptp10D (Protein tyrosine phosphatase 10D)
- pyd (polychaetoid)
- qsm (quasimodo)
- rn (rotund)
- robo2 (roundabout 2)
- rols (rolling pebbles)
- rst (roughest)
- salm (spalt major)
- salr (spalt-related)
- sano (serrano)
- sas (stranded at second)
- sd (scalloped)
- sdk (sidekick)
- Sema2b (Semaphorin 2b)
- Ser (Serrate)
- shf (shifted)
- shg (shotgun)
- sinu (sinuous)
- sn (singed)
- Sp1 (Sp1)
- ss (spineless)
- stan (starry night)
- tara (taranis)
- TBPH (TAR DNA-binding protein-43 homolog)
- TfAP-2 (Transcription factor AP-2)
- tkv (thickveins)
- tnc (tenectin)
- Toll-7 (Toll-7)
- Tollo (tollo)
- trn (tartan)
- ttk (tramtrack)
- uif (uninflatable)
- vari (varicose)
- vg (vestigial)
- wg (wingless)
- wnd (wallenda)
- Wnt5 (Wnt oncogene analog 5)
- zip (zipper)

Gene list: animal organ development (GO:0048513)
